Organism: Drosophila melanogaster
Source: FlyBase phenotype annotations (phenotypic class, or the anatomical structure affected)

Genes whose perturbation gives this phenotype (3):
- Pen (Pendulin): Pen<mbmB> (decreased number, third instar larval stage) PMID:31965871
- spt4 (spt4): spt4<Δ> (decreased number, somatic clone) PMID:39445331
- Spt5 (Spt5): Spt5<Δ> (decreased number, somatic clone) PMID:39445331

Phenotype: larval Kenyon cell
Kenyon cell (KC) of the larval (or late embryonic) mushroom body. It has its soma in the mushroom body cell body rind (above the calyx) and dendrites in the calyx and its axon projects through the pedunculus and bifurcates into the vertical and medial lobes (Lee et al., 1999). The first KCs generated in the embryo and early larva are gamma neurons, with alpha'/beta' neurons being born in the late larva (Lee et al., 1999; Kunz et al., 2012). Later born neurons occupy more central positions within the pedunculus and lobe bundles, so that in the late third instar, the embryonic gamma axons occupy the periphery, with the larval-born gamma neurons beneath, and the alpha'/beta' neurons at the core (Kurusu et al., 2002). During the pupal stage, gamma KCs are dramatically remodeled to form the adult gamma lobe, alpha'/beta' KCs remain largely the same and alpha/beta neurons are generated to form the alpha and beta lobes (Lee et al., 1999).
Identifier: FBbt:00049826
Synonyms: embryonic/larval KC; embryonic/larval Kenyon cell; larval KC
Parent terms: is a supraesophageal ganglion neuron; is a Kenyon cell; is a larval interneuron; part of larval brain
